GO term: proteasome complex
Species: Drosophila melanogaster
Database: Gene Ontology annotations
Description: A large multisubunit complex which catalyzes protein degradation, found in eukaryotes, archaea and some bacteria. In eukaryotes, this complex consists of the barrel shaped proteasome core complex and one or two associated proteins or complexes that act in regulating entry into or exit from the core.
Identifier: GO:0000502
Synonyms: proteasome
Parent terms: is a intracellular protein-containing complex; is a endopeptidase complex
Child terms with annotated genes: proteasome core complex (26); proteasome accessory complex (28)
Aspect: cellular component
Evidence codes: IBA biological aspect of ancestor; IDA direct assay; IEA electronic annotation; ISS sequence or structural similarity; NAS non-traceable author statement

Genes annotated directly (53):
- Rpn5 (Regulatory particle non-ATPase 5): part of, NAS PMID:12421421; IDA PMID:19581588; NAS PMID:19581588; IEA
- Rpn6 (Regulatory particle non-ATPase 6): part of, NAS PMID:12421421; IDA PMID:19581588; NAS PMID:19581588
- Rpn2 (Regulatory particle non-ATPase 2): part of, NAS PMID:12421421; IDA PMID:19581588; NAS PMID:19581588; IEA
- Prosalpha2 (Proteasome alpha2 subunit): part of, NAS PMID:12421421; IDA PMID:19581588; NAS PMID:19581588
- Prosalpha3 (Proteasome alpha3 subunit): part of, IDA PMID:19581588; NAS PMID:19581588
- Prosbeta4R2 (Proteasome beta4 subunit-related 2): part of, NAS PMID:12421421
- Uch-L5 (Ubiquitin carboxy-terminal hydrolase L5): part of, IDA PMID:19581588; NAS PMID:19581588
- Uch-L5R (Uch-L5-related): part of, NAS PMID:12421421
- Sem1 (Suppressor of exocyst mutations 1): part of, ISS; IBA; ISS PMID:15899868
- Pomp (pomp): part of, NAS PMID:15899868
- Prosbeta1 (Proteasome beta1 subunit): part of, NAS PMID:12421421; IDA PMID:19581588; NAS PMID:19581588
- Prosbeta5R1 (Proteasome beta5 subunit-related 1): part of, NAS PMID:12421421
- Prosbeta2 (Proteasome beta2 subunit): part of, IDA PMID:19581588; NAS PMID:19581588
- Rpt4R (Regulatory particle triple-A ATPase 4-related): part of, NAS PMID:12421421
- Prosalpha1 (Proteasome alpha1 subunit): part of, NAS PMID:12421421; IDA PMID:19581588; NAS PMID:19581588
- Prosbeta3 (Proteasome beta3 subunit): part of, NAS PMID:12421421; IDA PMID:19581588; NAS PMID:19581588
- Rpt3R (Regulatory particle triple-A ATPase 3-related): part of, NAS PMID:12421421
- Prosbeta4R1 (Proteasome beta4 subunit-related 1): part of, NAS PMID:12421421
- Prosbeta2R2 (Proteasome beta2 subunit-related 2): part of, NAS PMID:12421421
- Rpn1 (Regulatory particle non-ATPase 1): part of, NAS PMID:12421421; IDA PMID:19581588; NAS PMID:19581588; IEA
- Prosalpha4T2 (Proteasome alpha4 subunit, Testis-specific 2): part of, NAS PMID:12421421
- Ufd1 (Ubiquitin fusion-degradation 1-like): part of, NAS PMID:15899868
- Rpt1 (Regulatory particle triple-A ATPase 1): part of, NAS PMID:12421421; NAS PMID:19581588
- Rpn10 (Regulatory particle non-ATPase 10): part of, NAS PMID:12421421; IDA PMID:19581588; NAS PMID:19581588
- Prosalpha6 (Proteasome alpha6 subunit): part of, IDA PMID:14652013; IDA PMID:19581588; NAS PMID:19581588
- Rpt2 (Regulatory particle triple-A ATPase 2): part of, NAS PMID:12421421; NAS PMID:19581588
- Prosbeta4 (Proteasome beta4 subunit): part of, IDA PMID:19581588; NAS PMID:19581588
- Rpn3 (Regulatory particle non-ATPase 3): part of, NAS PMID:12421421; IDA PMID:19581588; NAS PMID:19581588; IEA
- Rpt4 (Regulatory particle triple-A ATPase 4): part of, NAS PMID:19581588
- Rpt3 (Regulatory particle triple-A ATPase 3): part of, NAS PMID:19581588
- Rpn7 (Regulatory particle non-ATPase 7): part of, NAS PMID:12421421; IDA PMID:19581588; NAS PMID:19581588
- CG8858 (uncharacterized protein): part of, ISS
- Prosalpha4 (Proteasome alpha4 subunit): part of, IDA PMID:19581588; NAS PMID:19581588
- Prosalpha4T1 (Proteasome alpha4 subunit, Testis-specific 1): part of, NAS PMID:12421421
- Rpt6 (Regulatory particle triple-A ATPase 6): part of, NAS PMID:19581588
- Rpn8 (Regulatory particle non-ATPase 8): part of, NAS PMID:12421421; IDA PMID:19581588; NAS PMID:19581588
- Prosalpha5 (Proteasome alpha5 subunit): part of, NAS PMID:12421421; IDA PMID:19581588; NAS PMID:19581588
- Prosalpha7 (Proteasome alpha7 subunit): part of, NAS PMID:12421421; IDA PMID:19581588; NAS PMID:19581588
- Rpn12 (Regulatory particle non-ATPase 12): part of, IDA PMID:14652013; IDA PMID:19581588; NAS PMID:19581588
- Rpn9 (Regulatory particle non-ATPase 9): part of, NAS PMID:12421421; IDA PMID:19581588; NAS PMID:19581588; IEA
- Rpn11 (Regulatory particle non-ATPase 11): part of, NAS PMID:12421421; IDA PMID:19581588; NAS PMID:19581588
- Prosbeta2R1 (Proteasome beta2 subunit-related 1): part of, NAS PMID:12421421
- Rpn12R (Regulatory particle non-ATPase 12-related): part of, NAS PMID:12421421
- Prosalpha6T (Proteasome alpha6 subunit, Testis-specific): part of, NAS PMID:12421421
- Prosbeta7 (Proteasome beta7 subunit): part of, NAS PMID:12421421; IDA PMID:19581588; NAS PMID:19581588
- Rpt6R (Regulatory particle triple-A ATPase 6-related): part of, NAS PMID:12421421
- Prosbeta5 (Proteasome beta5 subunit): part of, IDA PMID:19581588; NAS PMID:19581588; IEA
- Rpn13 (Regulatory particle non-ATPase 13): part of, IDA PMID:19581588; NAS PMID:19581588; ISS
- Rpt5 (Regulatory particle triple-A ATPase 5): part of, NAS PMID:12421421; NAS PMID:19581588; IEA
- Prosbeta5R2 (Proteasome beta5 subunit-related 2): part of, NAS PMID:12421421
- Prosalpha3T (Proteasome alpha3 subunit, Testis-specific): part of, NAS PMID:12421421
- Prosbeta6 (Proteasome beta6 subunit): part of, NAS PMID:12421421; IDA PMID:19581588; NAS PMID:19581588
- Rpn13R (Regulatory particle non-ATPase 13-related): part of, NAS PMID:12421421

Further genes annotated to more specific terms (4):
- REG (Proteasome regulator gamma)
- Prosalpha1R (Proteasome alpha1 subunit-related)
- CG9588 (uncharacterized protein)
- yip3 (yippee interacting protein 3)
